Disease: nephrotic syndrome type 13
Species: Xenopus laevis
Database: Alliance of Genome Resources disease annotations
Description: A familial nephrotic syndrome characterized by early onset of steroid-resistant nephrotic syndrome and focal segmental glomerulosclerosis that has material basis in homozygous mutation in the NUP205 gene on chromosome 7q33.
Identifier: DOID:0080381
Synonyms: NPHS13; NUP205-RELATED CONDITION
Parent terms: is a autosomal recessive disease; is a familial nephrotic syndrome
Evidence codes: IEA electronic annotation

Associated genes (2):
- nup205.L (nucleoporin 205kDa L homeolog): implicated via orthology, IEA based on NUP205 (Hsa)
- nup205.S (nucleoporin 205kDa S homeolog): implicated via orthology, IEA based on NUP205 (Hsa)
